Organism: Homo sapiens
Source: Harmonizome dataset CTD Gene-Disease Associations
Set type: disease
Association: gene-disease associations by manual literature curation
Measurement: association by literature curation

Genes (1980):
TCOF1, PTCH1, B3GAT3, LPAR1, SEC61A1, UFD1, SETBP1, NOTCH1, GPC4, GPC6, THRB, ERCC6, FMR1, RYK, ERF, HOXA3, HOXA1, DLX5, DLX6, DLX1, DLX2, TP63, STRA6, CHST14, LRP2,
TBX1, RAB40AL, FADD, SKI, ATRX, KIF3A, NIPBL, DCAF7, HSPG2, APAF1, SALL4, SALL3, UBE3A, DLL3, GABRB3, EDN1, SMAD2, SMAD3, CSNK1A1, LMNA, TFAP2A, TFAP2B, FOXP2, GP1BB, EDNRA,
RAI1, ECE1, COL11A1, COL11A2, B4GALT7, RAB39B, PDGFRA, FZD4, PRKRA, ACTB, ETS2, MMP2, ANXA1, MMP13, LETM1, IRX5, TCF4, PITX2, EYA1, HOXB1, TP53, FGF8, FGF3, COL2A1, ANKH,
KANSL1, SURF1, HMX1, NRXN1, ITGB1BP1, PBX4, SMAD4, VSX1, GNAQ, PHEX, SRP68, TGFBR2, MBTPS1, FGFR2, FGFR1, UNC45B, TGFB2, CTNNB1, PAX6, PAX3, FOXI1, TBX15, RAX, NDST1, MNT,
CECR, ACTG1, SLC26A2, SACK1H, COLEC11, EGFR, JAG2, FGD1, TRPS1, SOX9, RAD23B, FOLR1, SIX1, MECP2, DNMT3B, DNMT3A, PTEN, ATP6AP2, SLC35D1, LTBP3, IRF6, SH3PXD2B, MSX1, MSX2, HYDIN2,
TMCO1, ZIC5, ZIC3, SIM2, HAPLN1, RUNX2, GSC, KIAA0586, ZMPSTE24, CNTN4, FOXC2, UXS1, MASP1, TRIM37, GTF2IRD1, BNC2, SPRY2, SATB2, ALX1, ALX4, TBCE, RCAN1, BMPR1A, BMPR1B, CAT,
SHH, COL1A2, IFNG, GLUL, IL4, COL1A1, BDNF, TNF, NQO1, AIFM1, CYP2E1, SOD2, AHR, HMOX1, ID2, BCL2, PPARG, GCLC, HSPB1, GPX1, SULT1A1, GPX3, CASP3, SLC11A2, IGF1,
MT2A, GSTM1, HSPD1, FN1, TKT, JUN, BAX, UGT1A6, FAS, NFIA, AKT2, NR3C1, CREB1, LHB, IL2, PLPP3, SOD1, GATA3, LYN, ALDH2, ALB, GJA1, XDH, GCLM, VEGFA,
PTGS2, CKM, SLC2A5, IGFBP3, TGFB1, PCNA, NFKB1, ETS1, CALD1, IL1B, MAPK1, LDLR, SOX17, EGR1, TIMP3, BCL2L1, GBX2, CYP3A4, DNAJB9, HSPA8, GSR, MSMO1, IL10, GSTP1, CCL2,
PPAT, ABCC2, SFTPB, SLC39A8, G6PD, CXCL8, IGFBP4, GSK3B, IER3, APOE, SDS, ALAS1, CBL, WNT5B, AR, MCL1, APP, CEBPB, CYP1A2, PARP1, ME1, MT1A, MAOA, HIF1A, ALDH1A1,
GLDC, DUSP1, LPIN1, STYX, MAFB, ACHE, MMP9, SFTPC, RORA, GSTM2, PRKCA, CYP26A1, MAPK3, SRC, ITGA5, HMGCS1, PLA2G4A, FADS2, CAV1, HES1, AKR7A3, PMAIP1, MET, ACTA2, ICAM1,
IGF1R, CCND1, IL6, JUNB, CYP1B1, ABCB1, NFKBIA, NEUROG1, IL5, ITPR1, NR2F1, ITGA1, DHCR7, CYP2C19, GSTA2, CASP9, GUCY1B1, CPS1, ASS1, PRDX1, MAP2K2, SLC7A11, CYP1A1, SLC40A1, RELA,
PRKCD, CP, CYP3A5, CFLAR, CRH, FKBP14, FOXA2, IGF2, TAT, MBP, INHBA, HSD3B1, ACAA2, SULF1, FOS, TAGLN, CSF2, SLC20A1, FOSB, SLC6A13, ESR1, CTH, NOS2, FBP2, NFAT5,
NOL3, ALAS2, NR2F2, ALPL, RBP1, ASL, ST13, EGR2, ECH1, MARCKS, CDC42, IGFBP5, DSC2, PSAT1, CEBPG, RASD1, MAPK8, DNAJB4, PKNOX2, SMC5, MKNK2, CSF1R, SC5D, ATF5, LPL,
HSPA5, AKT1, GPD1, FABP5, PIK3CA, PIM1, GSTT1, TRIB3, PDGFRB, HBEGF, POR, CYP3A7, LCN2, CXCL10, VCAM1, ERCC8, PIK3R3, SERPINB2, CALR, HSD11B1, ALCAM, MAP2K1, RB1, LDHA, CPT1A,
KLF9, DDIT3, TENT5C, PRKCE, CCN2, TBX3, TGIF1, ISLR, IGFBP2, ELF2, GPAT3, RAMP2, S100A8, PRKCB, PPP3CA, SLC27A2, NFE2L2, TNFRSF11B, DDIT4, PSMD11, INPP1, NTRK2, GPX2, STAT5A, H2AX,
CYP2B6, RARA, EPHX2, SLC1A2, PRELP, EIF4A1, RBM47, ADM, ID3, RSRC2, CAMK2G, PCYOX1, ABCC3, G0S2, FOXO1, TSC22D3, NR1I3, TLR4, COL18A1, ALDOA, STAT1, OCLN, ACACA, HES5, KLF13,
CXCL12, LSS, UBC, FGF2, MYC, FGA, NAMPT, DHRS9, GH1, HLA-G, GFAP, CASK, ZFP36, CFB, KRT8, NPR3, CASP8, PGK1, PHLDA1, INSR, XIAP, GRK3, MYO6, IDI1, RHOB,
ADCY1, RO60, F2R, CEBPA, ODC1, PRKCI, INSIG1, STAR, PGD, FKBP5, HPCA, C1QTNF5, MTF2, DFFA, GALE, BMP4, PLTP, CYP26B1, ADH4, ANGPT1, GNAI2, FMO5, DKK1, FDFT1, TFAP2C,
FASN, LHFPL2, PCBD1, ADAM17, THBD, NCF1, GSTA1, IRF1, HSD17B7, ADH1A, RHOQ, NPR1, EFNB1, TJP1, RNF5, SLC30A10, USF2, PEX3, PRNP, PDGFA, G6PC1, CCND2, S100B, KIF1B, NUCLEOLIN,
SLC1A4, CX3CL1, PPARA, FSHB, AGT, CCNE1, CTTN, PLCB4, IGFBP1, PIK3R1, HGF, JAK1, CYP51A1, MKI67, SP1, COL9A1, RAB11FIP2, ARHGDIA, GUCY1A1, GLI2, HSPA9, TOMM70, NKX2-1, SRD5A1, H6PD,
LRAT, RAB14, CD36, RGS2, GRIN1, TNFSF11, GAPDH, CYP11A1, NOS3, PPP2R5C, CACNA2D1, NDUFS1, IFIT3, TIMP2, TGFB3, FABP4, UCP2, EGR3, WNT5A, ALDH1A2, SDC2, HMGCR, NAB2, PIK3R2, CUL4A,
SMARCA5, FH, HSD11B2, BIRC5, CASP7, EPHX1, YWHAZ, DNAJC3, SQSTM1, CYP24A1, RHOA, STOM, STAT5B, SHMT2, SLIT2, TOP2B, ENPEP, KRT18, ARNT, ENPP2, HNF4A, VIM, HSPB7, RUVBL1, USP3,
CYBB, HMGB2, ANKRD12, ATF3, MAPK14, APOA4, GADD45A, HRAS, PER1, WT1, GATA6, SHMT1, NR1I2, TMEM204, NELFA, CDKN1B, DHRS3, KITLG, BCL2L11, MGP, DCXR, PPP1R10, PTPRD, ACAT2, GATA4,
F5, LRPAP1, EIF4EBP2, FLT4, PAPOLA, HAO1, MCM2, PDLIM7, GFRA1, C9, CD74, IRS1, PPARGC1A, DHPS, FER, UGT2B17, IFIT1, SLC1A3, ENAH, PTER, PSME3, USP18, IHH, PTPN6, PNRC1,
LAMA3, MPO, CYP2C9, MGST1, PSEN1, SDC4, MDM2, HSP90AB1, CHKA, OLFML3, PAFAH1B1, HSD17B10, ASPH, IFITM1, CSRP2, FMO2, NFATC4, ANXA4, BCAT2, PLPP2, CAVIN1, COL3A1, ABCG2, MAP4K5, PRPF18,
RCHY1, HPS3, DNAJB1, GRIN2B, EDNRB, IGFBP7, GAD2, PDE4DIP, BCL6, LMNB1, DIO1, SIRT1, BGLAP, CCL5, TH, WNK2, ARL4C, NDUFA3, ABCA1, BIRC3, EMP1, FADS1, PCK2, TNFSF10, MAP1B,
GRB10, FLT1, NQO2, IFNB1, UCP1, PRSS35, LMO1, CYP4F3, NDRG1, IL13RA1, RBBP4, DYNC1H1, CD93, UGDH, TNFRSF1A, FAT1, TMPO, CPT1B, CBS, CRYAB, SLC4A7, CPD, ANKRD10, MAPRE1, GSTA3,
FAM110C, NARF, SLC25A16, GPSM1, FOSL2, PLG, PCK1, SDF2L1, SNAI2, GRIA2, CYCS, SQLE, MAP6D1, F3, TTR, PRDX2, CYP17A1, COX6A1, PGM3, DBT, MYL1, VAMP8, RBMS1, SMPD3, CRABP2,
LOX, BID, SOCS2, RARB, SPARC, TULP3, PNMT, COL10A1, RARG, HOPX, EEF1D, FZD5, TYRO3, TANK, ADAMTS5, RRBP1, SPP1, EEF1A1, PHGDH, GSTO1, FGFR3, SLC30A1, GSTM3, ACADL, CCNA2,
ACADVL, LCK, TNFSF9, SERPINE1, JUND, PPARD, ATF4, PLA2G12A, PLEKHF1, JMJD6, MID1IP1, DDX21, ACTR3, SON, EVX1, MIR210, LPAR2, FBXW9, TRIM31, SPRR1B, DENND5A, BMAL1, GPT, MYD88, NPM1,
MT-CO1, MT3, EEF1A2, RND1, CD47, ID4, PPM1A, IL18, PLAT, PON1, SLC5A5, CD14, KPNA5, BAD, TXNRD1, FABP3, DENND2B, GNG4, HSF2, ZKSCAN1, MXD1, CELSR3, PDE8A, IDH3G, ELMO1,
RUNX1, BLCAP, FGF1, IL1A, PRKD3, DAPK3, KCNK1, GULP1, HACL1, ATP2A1, BCR, LMO7, PCOLCE, PTPRO, PPP1CB, CD40, ALDH3A2, PML, RUFY1, DCP2, MIOS, XRCC6, LRRFIP1, SCPEP1, SET,
VAT1, PSMB5, XPA, EIF5A, RTN4, FASTK, GAB2, CDON, HLA-E, PURB, CSTF2, CPSF6, SOX13, CUL5, ARID4B, VLDLR, DDC, FASLG, ABAT, CDKN3, PHLDA3, ANXA3, KLHL24, UNG, SPTAN1,
NFIB, HFE, GART, MAPK11, TRAF4, NDUFV2, MFAP4, TCF7L2, BBC3, HSF1, GHR, TFRC, SLCO2B1, MAT2A, IFT25, GNS, MOXD1, APEX1, PSMB6, SERPINA6, HNRNPU, AK3, RPS6KA4, PSMC6, GLI1,
CYP2C8, AHCYL2, ECI1, ATP2B1, RAC1, UGT1A1, ANXA5, CHUK, BLVRB, NET1, ST3GAL1, MYH6, TMC5, PSMD13, MECOM, GABRP, KPNA1, RUFY3, HSD3B2, SBNO1, TSHB, RALGPS2, JADE1, SOHLH1, APOB,
GADD45B, CREM, TGM2, GAD1, CCNG1, ELOVL6, AQP4, C1QB, GCNT2, KRT14, ACAA1, GK, PER3, UQCRC1, CARS1, SPSB1, POU2F1, F2, ABCC4, ERCC1, SELENOP, PLIN2, ELP4, ILDR2, FCHO2,
ENTPD3, MIS12, RPE, DDX54, FBXW2, TMEM70, RC3H2, ZEB1, POU5F1, TXN, CCT8, TLE5, SMARCC1, CLIC5, MYL6, CEP57, FABP6, APOBEC1, SLC48A1, RAD17, HSPA4, DCT, ANK3, EIF1, ARHGDIB,
DUSP2, APLP2, ABCC1, MTHFD2, NT5E, NR4A1, FTL, IFRD1, TXNIP, CITED2, SRXN1, GPC1, ATP5F1A, AGR2, FLNB, LBP, KLK6, LIMK2, PABPN1, PFDN5, RHPN2, ASPG, NRP1, SLC10A1, KLF2,
KPNA2, ALDH6A1, RBP4, SFPQ, IRGM, POFUT2, HBS1L, POP5, MRPS33, ITGAX, RBPMS, SRGN, HPGD, HSPA1A, RXRA, CDH1, KDR, SLC38A2, MYCN, GATM, EIF5, ADA, RGS8, RNASET2, CNDP2,
INTS6, EIF4G3, FA2H, DLST, GIPC1, ETFBKMT, EMC10, CEND1, CTNNA1, HYOU1, DPYSL2, RETSAT, PPM1D, NPY, RRM1, CST3, MYB, SRSF11, ATP5PF, IFI35, CNBP, ENTPD5, LOXL1, TENM3, RBM5,
LAMC1, FOXQ1, SERTAD2, PACC1, CRYBG3, USP39, NUDT21, SLC25A28, UBE2Q1, SLC39A3, SLC30A9, RTN2, MRC2, CYP19A1, CYB5A, EIF4EBP1, HSPB8, GPAM, PTGDS, HSP90B1, PCSK5, PSMD1, AXIN2, PRLR, ATP6V1A,
ENPP1, IRF9, SLC2A3, SOCS3, FBXO32, DES, UGCG, LIPC, ATP5F1C, WIF1, CRKL, GNA14, RCN2, CRIM1, DUSP16, SCAMP1, SEC63, SLC16A1, MB, VCP, MX2, CSRP3, TUBB2B, HMGCS2, AQP3,
MAP2, S100A10, SLC19A1, RFLNA, PTGS1, SNCA, PHF20, METTL27, KLHL27, FBXL3, GNPAT, AP3S2, LUC7L2, FBXL7, CYB5R2, COL4A4, EIF2AK1, UCK1, ABHD15, MAPK9, LHX2, SPRED2, SDHC, KHK, CDKN1A,
HERPUD1, CLOCK, FOXC1, TIMP1, FUS, PSMC2, PRMT1, IFIT2, NSDHL, SMC2, EGF, CXCR4, CES1, CCL3, RXRG, STC2, FYN, TOP1, NR1H4, XBP1, CTSH, RPS19, PA2G4, TNFAIP2, STAT3,
COL5A3, PIK3R5, EFEMP2, TDRD7, GNAT1, KCNJ5, NFE2L3, NDUFS8, LRP4, HSD17B2, MT1X, PDIA6, FRMD4B, EIF4E, IL1R1, BRI3, HAND2, COL9A2, RSF1, TLL1, PTTG1IP, RNF115, AMMECR1L, SHOX2, KANK2,
PRXL2A, OGFOD1, SENP7, SDF4, TRIM33, DIPK1A, PEX7, HDGFL3, PDK4, APOC1, PLK4, SLC3A2, CA3, P4HA1, ELF3, PTHLH, SLC22A7, CTSB, BTG2, XRCC4, RBM25, EFHD2, SEC31A, CDC27, TGOLN2,
TIMM17A, PTPRN, RHOBTB3, ABCG1, CAMK2D, DLD, GRB2, MIF, BHMT, IL33R, PTK2B, TOP2A, PSMB3, AHCY, LUM, FBLN1, SRM, CEP350, RABGAP1, RREB1, MED30, NLRP12, OTX1, FILIP1, RIOK2,
LARP4B, CYRIA, REPIN1, RSPO3, BCL7A, SART3, TMLHE, CPN1, SCN1A, PRPH, TCF12, SLIT3, SPAG9, CDK2, CCNT1, RAI14, TFF2, MNX1, PLEKHJ1, AP4S1, KHNYN, IGF2R, EPHA2, CALB1, ELOVL5,
SESN2, TGFBR1, TF, WDR38, SERPINB1, EIF3C, PMVK, MLLT11, MCF2L, CD44, SRPK2, NCOA2, GRN, PER2, IDH1, SERPINH1, PAM, MCAM, KRT5, UBE2I, MX1, FABP2, CES3, HHEX, SERPING1,
ERGIC2, B4GALNT1, SUCNR1, SOWAHC, MANSC1, TRIM26, CREB3, RDH12, ABHD14A, RHOF, GOLGA3, SNRPE, NOP16, CRYBG1, AIMP2, PELI2, BCCIP, MPHOSPH9, PGGT1B, RASSF7, DPP8, NCF2, PDGFB, CIDEA, HMGA2,
CPEB4, PNN, BRD2, TRIM24, TACC1, MACF1, CLTB, COX7B, ARG1, MAFF, BNIP3, PDK1, SCNN1A, MAP2K6, CYP2A6, GABRA1, OGG1, MAPKAPK2, GEM, CSNK2A1, SERPINF1, INSIG2, ADD3, GAP43, SLC7A5,
MAP3K5, BRCA2, SHANK2, HNRNPR, RANGAP1, ASCL1, TAF1D, PDLIM2, COX6B1, PAK2, MEX3B, PSME4, CYP39A1, TOM1, CRYBA2, LUC7L, ACVR2A, UQCRQ, CAMK2N2, HNRNPH2, GDAP1L1, ANKRD44, S100A7, RAB2A, PPP2R3A,
FMN2, TMEM63A, ARFGAP2, SRPX2, E2F6, SEMA3E, TEX261, SFR1, FAM89B, VRK3, BMP8B, DCUN1D5, SPAG7, PLD1, FST, RET, GAMT, SREBF1, DUSP10, TEK, IL3, SLC25A4, PKM, CYP7A1, HSP90AA1,
ITGB1, ACO2, KRT19, DNAJA1, KCTD12, SOS1, RHBG, PRKAR1A, AGPAT3, UBE2H, H1-10, IFITM2, DLK1, LAMA2, BST2, RPL22, MFGE8, NHERF1, NAP1L1, PTMA, EPO, CDC20, ANXA2, ST6GALNAC5, DENND2D,
TMED4, DNAJC21, RTN4RL1, DNAJA3, FERMT1, RUNDC3B, AIP, PRSS12, NAAA, CD86, NDUFA9, PRR16, SUGT1, RELN, RFC3, SERPINE2, CXCL14, FGG, CYP7B1, INS, PPP3CB, FUBP1, RASL11B, SLC4A2, SPTLC2,
CRYL1, RPS10, SFTPA1, IL24, COL6A1, THY1, ARRDC3, CDK1, ADIRF, CAVIN4, INTS12, ADAMTSL1, TRMT11, RAB33A, PDGFC, EIF1B, SFSWAP, PSMD4, ZBTB35, DACT1, CAVIN2, DHODH, SMO, PKP2, SYNJ2,
ETFDH, HK1, WNT1, ACACB, MTPN, MBTD1, SLC38A10, GPD2, RPL39, THOC2, SMYD2, ATP6V0D1, GREM2, GNB4, GTF2A1, PXK, EYA2, GMPPA, CHDH, OSBPL8, LMO2, LYST, RAB1A, TLE2, CNMD,
CELA2A, GPR88, SCD, FTH1, PHLDA2, COX4I1, EPAS1, MAP4, ADARB1, ACY1, GRINA, PDCD5, DDX5, APRT, SNX10, TCF3, PLCE1, UBE2B, CCT6A, SLCO3A1, RSRP1, PNPLA3, HDAC1, NEFH, CKB,
PDE4B, ADIPOR2, ASNS, VASP, CEACAM1, MEIG1, MLLT10, RYR3, ARHGAP10, CDC42EP5, SLC35F2, UBA1, RASGRP2, MRPS12, HDAC7, DYNC1LI2, NANS, NFS1, RHOJ, PRPF40A, NR2C2, AIF1L, ZDHHC14, ALOX5, RPL3,
DFFB, STX3, NME4, IMPDH2, KLF15, BTG1, SULT1C2, BHLHE40, HPCAL1, EGLN3, ANPEP, TRH, LEF1, RRM2, DNMT1, CCN1, HBB, BCAP31, KLHL18, CRNKL1, RRP1, MED23, IQCB1, SCAI, MRPL28,
WDR82, CRTC3, ASPHD1, ZPR1, HSPA4L, PRIM2, VNN1, HDAC3, SKAP2, RAPGEF4, RARRES1, CBLB, PRKCH, RANBP1, CDC6, PLCL1, PDZRN3, NEDD8, TMEM50B, CNKSR3, GLRX2, APPBP2, RNF138, RRP1B, AGFG1,
MFAP3L, SAMM50, IARS1, STRIP2, QKI, TRIM14, GGCX, MIB1, GNPDA1, TNNC2, VCL, DUSP4, RPS27, ALDH3B1, GARS1, HDAC5, EIF3A, NR2F6, SP3, LGALS8, COL8A1, FDX1, TGFBR3, COL7A1, UQCRC2,
MTHFD1, AFP, NOX4, SDC1, AKAP12, PPP1R15A, CXCL2, PRDX6, SMPD2, TSPAN13, DCX, LAT2, SH3YL1, EYA4, PRKX, SOX5, DDX3Y, PANK3, EFNB3, OAZ2, RCL1, COL6A2, GNA13, RPA2, AGRN,
MEF2A, ZEB2, STAT4, GPRC5A, NES, MCM7, ACTA1, RPSA, CAPN1, PVT1, METTL16, CALCA, HSPA1B, BRCA1, RSPRY1, VOPP1, RASL10B, CPED1, SLF2, PPME1, DUSP18, SHROOM1, DDX51, MAD2L1BP, ALOX5AP,
ACADM, EIF2AK3, GSS, PROS1, SPTBN1, NPC1, SYNE1, CH25H, EIF3B, MAP3K7, TPM2, SOX18, SRSF5, ATP2B4, THBS2, VDR, CDH2, GOT1, GPX4, PHACTR2, SLC66A3, NIF3L1, AHCTF1, REST, RSL1D1,
ARHGAP24, GNA11, POU3F1, DDX39B, CELSR1, NCKAP1, NKTR, ARPP21, ECHDC1, NAGK, GYPC, NUP54, FNBP4, AP2M1, CERT1, C1QTNF4, ITGA6, AOX1, CRISPLD2, PBX1, CLCN3, H2BC21, PSMC3, MBNL2, MT-CO2,
CRP, CFD, RETN, MVD, FKBP4, UGT2B28, TSC22D1, HPSE2, NACAD, ASB12, GCNT1, CLINT1, PPA2, CLPX, PCF11, RPL35A, STRBP, EIF1AX, SLC35B1, LONRF3, TOR1B, WLS, ACIN1, PDE7B, SLC2A1,
LAT, BCO1, EPRS1, NSFL1C, LPGAT1, OXT, RPLP0, PPP2R1A, HNMT, NRP2, NUPR1, DMBT1, RGN, IL10RA, KAT2B, HIGD1A, ETV5, SLC39A10, KCNJ2, SGK1, CDK5, BCL10, SLC12A2, NR6A1, TM4SF5,
RAP1GDS1, SEMA3G, DAPL1, TRAPPC3, TRPM3, FTSJ3, ADAT1, RSPO1, CWF19L2, AQP1, TK1, CCNE2, IKBKB, CDKN2A, VWF, NFKB2, CHAC1, HDC, AZIN1, SLC13A3, ARL6IP5, KCNJ8, CCL1, NR4A2, PDIA3,
AKR1B1, SOSTDC1, NUDC, PLPBP, PLLP, SGPL1, ABL2, WDR46, TCF21, PRPF8, RPRM, BMP2K, EPX, SBK1, USPL1, SGCB, SLC43A1, RUVBL2, ELK1, IGF2BP3, MFAP2, TUBB3, AFAP1, HYAL1, ZCCHC7,
MAX, RERG, PLEKHA1, PPM1G, KAT6B, BCL2L13, TMBIM1, RRAGC, CTSL, OAT, IL12A, PLAUR, ERBB2, SLC23A2, WFDC2, COL12A1, HNRNPH1, SPON1, RAC2, EIF4G1, BSG, ASPA, KPNB1, CHORDC1, ILK,
PGRMC1, PDPK1, PDE4D, RELB, SOD3, KIF2C, PDIA4, WEE1, ANKRD6, B3GNT7, SULT2A1, RFX7, ATL3, TAFA5, FOXO3, PFDN2, RPP30, USP42, TRNP1, USP6NL, CHCHD7, DRC8, XPNPEP3, DENND5B, YLPM1,
FREM2, LSM14A, HAGH, ONECUT1, DIDO1, TNFSF14, SEPTIN4, TIPARP, PLEKHO1, SYT12, CEL, PFKL, EWSR1, SLCO2A1, UQCR11, ATOX1, PEG3, NAA15, PATJ, FANCD2, EIF4A2, TBL1X, IDS, FRK, ZBTB20,
F8, CHEK1, SLC2A2, PECAM1, RAD50, SLC1A1, ARC, DST, NOCT, SPON2, CRYZ, GAS1, LY6E, GOT2, XRCC1, PLA2G2A, NFKBIB, KLF5, GADD45G, NR0B2, SCHIP1, CTRB1, SLCO1A2, TRIM59, SLC32A1,
ACVR1, PKD2, TOB2, ATP5ME, CLK4, PURA, RPL37, RASSF2, GNAZ, TSC22D2, DSG2, IFNAR2, PDLIM4, NECTIN2, COL4A6, ATP5MG, MED13L, ING1, TSPAN4, TMEM106B, PSMB2, TPD52L1, SLC4A4, PEX11A, SMC4,
SLC27A1, S100A9, ATP8B1, CYP2S1, TUBA1A, HOXB5, RNF7, LRRC75A, POU4F1, MAB21L1, UTP25, ANGPTL7, RAB7A, PHF5A, PPP4R3A, SCARB1, SCMH1, LRRTM2, CLU, ZRANB1, MTMR2, PDCL, KLHDC8A, GLMN, XPO6,
TMEM125, EDEM3, CDX4, SLC25A17, ARGLU1, PCBP3, SH3D19, DUSP28, SERHL2, INKA1, TMEM219, ATF6, HAL, ALDOC, WNT3A, FOXN3, N4BP2L2, SEL1L, RACK1, DARS1, PLCG2, RGS17, ARIH1, NDUFA13, PPP2R1B,
AK1, REV1, EPN2, CAPZB, DNAJB5, CLN8, ICAM2, ALDH8A1, GABPA, ATP1B2, EHD3, MN1, ADAMTS4, STAU2, DNAJC9, SNRPB, MLLT3, SASH1, AIMP1, AP1G1, RPL21, MTF1, AIF1, PPIF, DNAJB6,
GRM1, CCNB1, SORT1, ANGPT2, ZBTB16

Gene list: Craniofacial Abnormalities
any structural anomaly of the face or head affecting appearance (Mammalian Phenotype Ontology, MP_0000428)
Link: http://ctdbase.org/detail.go?type=disease&acc=MESH:D019465
